Organism: Homo sapiens
Source: DSigDB
Evidence: PubChem bioassay activity

Targets (17):
- ABCB1 (ATP binding cassette subfamily B member 1)
- AHR (aryl hydrocarbon receptor): AhR Potency (uM) 1.60447 uM; Potency 1.8002 uM; AhR Potency (uM) 6.60073 uM; Potency 9.6885 uM
- APP (amyloid beta precursor protein)
- AR (androgen receptor): Ratio Potency (uM) 0.287746 uM; Ratio Potency (uM) 0.422353 uM; Ratio Potency (uM) 1.60903 uM
- CYP1A2 (cytochrome P450 family 1 subfamily A member 2)
- ESR1 (estrogen receptor 1): Potency 68.5896 uM
- GLP1R (glucagon like peptide 1 receptor): Potency 1.122 uM
- GMNN (geminin DNA replication inhibitor): Potency 0.6396 uM; Potency 0.9035 uM; Potency 1.1582 uM; Potency 2.0596 uM
- IDH1 (isocitrate dehydrogenase (NADP(+)) 1): Potency 1.1582 uM
- JAK2 (Janus kinase 2)
- NR1H4 (nuclear receptor subfamily 1 group H member 4)
- NR3C1 (nuclear receptor subfamily 3 group C member 1)
- PPARD (peroxisome proliferator activated receptor delta)
- STAT1 (signal transducer and activator of transcription 1)
- STK33 (serine/threonine kinase 33)
- TDP1 (tyrosyl-DNA phosphodiesterase 1): Potency 0.2857 uM; Potency 0.3597 uM; Potency 0.5174 uM; Potency 0.6513 uM
- VDR (vitamin D receptor)

Compound: fenbendazole
